Structure: head of caudate nucleus
Species: Mus musculus
Database: Alliance of Genome Resources curated wild-type expression
Identifier: EMAPA:18547
Parent terms: is a brain nucleus; part of caudate nucleus
Aspect: anatomical structure

Genes expressed here (1):
- Lypd1 (Ly6/Plaur domain containing 1): (TS23, RNA in situ) PMID:21267068
